# Heart-macrophage

Organism: Homo sapiens
Source: Harmonizome dataset Tabula Sapiens Gene-Cell Associations
Set type: cell type
Association: gene-cell type associations by differential expression of gene across cell types
Measurement: gene expression by RNA-seq

macrophage from heart associated with CL_0000235 (Tabula Sapiens)

Genes (100):
ENO3, TTN, PRPS2, POPDC2, TPM1, FITM1, HACD1, NREP, ABCA3, PEBP4, NEFH, MYOM1, EEF1A2, ASB2, PTGES3L, EHHADH, MYLK3, ITGB1BP2, TCAP, FXYD2, AMY2B, TNNT2, CUBN, SLC8A1, MYH7B,
MYL4, SLC25A4, BAMBI, CSTB, KLK1, RAB11FIP3, FBN2, ACTN2, POPDC1, KLRF1, GATM, PYGM, ALPK2, TMEM38A, PKIA, APOA1, MMP15, PGAM2, PBLD, LDB3, ROM1, LAPTM4B, NEBL, HSPB7, ACP5,
TXNDC5, GNLY, ADGRB2, APOC1, MLLT11, IGF2BP3, EMC10, CNFN, KIF26B, CLIC3, LPCAT1, FSD2, MYBPC3, AKR1B1, OBSCN, PFKP, CRYZ, AK4, NEURL2, GSTM3, NPW, RND2, DOK4, CRYAB, KLHL31,
MARCO, NAV1, FLNC, LRRK2, PLN, CCL18, CACNB2, ISYNA1, ADAM11, CPS1, ALPK3, FILIP1, CSTA, TMOD1, PKP2, SNTA1, CORIN, SPINK5, RBM24, HPX, CMBL, WFIKKN1, C1QB, HRC, GCHFR
